Organism: Macaca mulatta
Source: Gene Ontology annotations
Aspect: biological process
Evidence codes: IEA electronic annotation

Genes annotated directly (2):
- ABCG8 (ATP binding cassette subfamily G member 8): involved in, IEA
- ABCG5 (ATP binding cassette subfamily G member 5): involved in, IEA

GO term: negative regulation of intestinal cholesterol absorption
Any process that stops, prevents, or reduces the frequency, rate or extent of uptake of cholesterol into the blood by absorption from the intestine.
Identifier: GO:0045796
Synonyms: down regulation of cholesterol absorption; down-regulation of cholesterol absorption; downregulation of cholesterol absorption
Parent terms: is a regulation of intestinal cholesterol absorption; is a negative regulation of intestinal lipid absorption
Regulates: negatively regulates intestinal cholesterol absorption
